microRNA set: sterol transporter activity (GO:0015248)
Species: Mus musculus
Database: miEAA, GO Annotations indirect mature

microRNAs (38):
mmu-miR-10a-5p, mmu-miR-10b-5p, mmu-miR-1194, mmu-miR-1195, mmu-miR-1199-5p, mmu-miR-129-5p, mmu-miR-136-5p, mmu-miR-139-5p, mmu-miR-149-5p, mmu-miR-15a-5p, mmu-miR-181a-5p, mmu-miR-181b-5p, mmu-miR-181c-5p, mmu-miR-181d-5p, mmu-miR-1912-3p, mmu-miR-26a-5p, mmu-miR-298-5p, mmu-miR-3089-5p, mmu-miR-3108-5p, mmu-miR-324-3p, mmu-miR-339-5p, mmu-miR-340-5p, mmu-miR-344d-3p, mmu-miR-344e-3p, mmu-miR-369-3p,
mmu-miR-374b-5p, mmu-miR-410-3p, mmu-miR-425-5p, mmu-miR-5135, mmu-miR-541-5p, mmu-miR-543-3p, mmu-miR-665-3p, mmu-miR-669f-3p, mmu-miR-694, mmu-miR-706, mmu-miR-709, mmu-miR-7b-5p, mmu-miR-876-5p
